Organism: Mus musculus
Source: MSigDB 2026.2.Mm, Mammalian Phenotype Ontology

Members (7):
Amh Amhr2 Ar Dhh Fkbp4 Rspo1 Star

Gene list: MP_PSEUDOHERMAPHRODITISM
unambiguous gonadal sex (i.e. possesses either testes or ovaries, consistent with chromosomal sex) but has ambiguous secondary sexual characteristics
Exact source: MP:0002787
